Pathway: Cysteine Metabolism
Species: Rattus norvegicus
Database: PathWhiz, Enrichment Map gene sets
Identifier: PW000018
Note: members projected from human orthologs

Genes (8):
Cars1 Cdo1 Mpst Gclm Gclc Cth Got1 Ctns
